broad specificity neutral L-amino acid:basic L-amino acid antiporter activity
Macaca mulatta, Gene Ontology annotations

Enables the transfer of a solute or solutes from one side of a membrane to the other according to the reaction: basic L-amino acid(in) + neutral L-amino acid(out) = basic L-amino acid(in) + neutral L-amino acid(out).

Identifier: GO:0180009
Synonyms: neutral L-amino acid:cationic L-amino acid antiporter activity; neutral L-amino acid:dibasic L-amino acid antiporter activity; neutral L-amino acid:positively-charged polar L-amino acid antiporter activity
Parent terms: is a basic amino acid transmembrane transporter activity; is a neutral L-amino acid transmembrane transporter activity; is a antiporter activity
Aspect: molecular function
Evidence codes: IEA electronic annotation

Genes annotated directly (1):
- SLC7A9 (solute carrier family 7 member 9): enables, IEA
